Organism: Homo sapiens
Source: Enrichr library Rare Diseases AutoRIF ARCHS4 Predictions
Set type: genes associated with a disease
Resource: https://amp.pharm.mssm.edu/geneshot/

Genes (200):
ABCC1, ABCD1, ADORA2A, AMPD3, ANXA11, AP5B1, ARAP1, ARHGAP31, ARHGEF11, ARHGEF2, ATP13A3, B4GALT5, BCL3, C1QC, CCR5, CCRL2, CD274, CD68, CEBPB, CEBPD, CHMP4B, CHPF2, CLCF1, CLCN7, CTSA,
CTSB, CTSD, CTSZ, DHX58, DNM2, DPP7, DRAM1, DTX3L, DUSP5, EFHD2, EHBP1L1, EHD1, EHD4, ELF4, ELL, EMILIN2, EML3, ENG, FBRS, FCGRT, FLII, FLNA, FMNL3, FOSL2, FTL,
FURIN, GAA, GADD45B, GAK, GBP1, GBP2, GNAI2, GNS, GPR84, GRAMD1A, GRINA, GRN, H6PD, HELZ2, HLA-A, ICAM1, IER3, IFIT3, IFNGR2, IGF2R, IL10RA, IL13RA1, IL15RA, IL1RN, IL4R,
INF2, IRAK2, ISY1-RAB43, KHNYN, LACTB, LAMP1, LASP1, LGALS9, LILRB2, LILRB4, LRP1, LRP10, MAFK, MAN2B1, MAP2K3, MAP3K11, MAPKAPK2, MGAT1, MMP14, MMP19, MOB3C, MOGS, MSC, MSN, MVP,
MYH9, MYO9B, N4BP1, NFKB1, NFKB2, NFKBIE, NIBAN2, NINJ1, NUCB1, OAS2, OASL, OGFR, OSCAR, PARP10, PARP12, PFKFB3, PIK3R5, PILRA, PIM3, PLAUR, PLEKHM2, PLEKHO2, PLXND1, PML, PNPLA6,
PPARD, PPP1R12C, PPP1R18, PSAP, PTPN1, PXDC1, RAB35, RAB5C, RAB7B, RAPGEF1, RELB, RIPK1, RNF19B, RNH1, SBNO2, SDF4, SEPTIN9, SIGLEC1, SIRPA, SLAMF7, SLC15A3, SLC16A3, SLC43A3, SLC8B1, SNX9,
SOCS1, SOCS3, SOD2, SPHK1, SPSB1, SQOR, SQSTM1, SRC, SRXN1, STAB1, STAT5A, STK40, STX11, SUN2, SUPT6H, TAP1, TBC1D2B, TCIRG1, TEP1, TFE3, TGFB1, TGFBR2, TGOLN2, TICAM1, TLN1,
TMBIM1, TMEM127, TMEM259, TNFAIP2, TNFRSF14, TNFRSF1A, TNFRSF1B, TNIP1, TNS3, TOM1, TPCN1, TRAF1, TRIM25, TRIP10, TSPAN4, TYMP, UNC93B1, USF2, VASP, WDR1, WDR81, ZC3H12A, ZDHHC5, ZFYVE26, ZNFX1

Gene list: Prurigo nodularis
